# GO0043008 atp dependent protein binding

Organism: Rattus norvegicus
Source: miEAA, miRWalk GO mature

microRNAs (8):
- rno-miR-24-3p
- rno-miR-290
- rno-miR-298-5p
- rno-miR-29a-3p
- rno-miR-29b-3p
- rno-miR-29c-3p
- rno-miR-30a-5p
- rno-miR-497-5p
